Organism: Mus musculus (genes given as human orthologs)
Source: Harmonizome dataset MPO Gene-Phenotype Associations
Set type: phenotype
Association: gene-phenotype associations from phenotyping studies of knockout mice
Measurement: association by various assays depending on phenotype

Genes (246):
ACKR4, AHNAK, AIRE, APPL1, ARHGEF1, ARHGEF6, B3GNT2, BCL10, BCL2L1, BCL6B, BCLAF1, BHLHE40, BHLHE41, BIRC2, BIRC3, BTLA, CADM1, CARD11, CARMIL2, CBLB, CCL5, CCND3, CCR2, CCR5, CCR6,
CD151, CD226, CD247, CD274, CD276, CD28, CD2AP, CD3G, CD4, CD44, CD48, CD5, CD74, CD81, CD83, CD86, CDK6, CDKN1A, CDKN1B, CIITA, CISH, CORO1A, CRH, CRLF2, CRTAM,
CTLA4, DBNL, DCK, DCLRE1C, DGKZ, DIAPH1, DOCK8, DOK1, DTX1, DUSP10, DUSP4, E2F1, E2F2, EIF2AK2, ELF4, EPHB6, ERAP1, ETS1, FAS, FASLG, FCER1G, FOXO3, FOXP3, FYB1, FYN,
G6PC2, GADD45A, GADD45B, GFI1, GNAI2, GPR132, GRAP, HAVCR2, HCLS1, HLA-DMA, HR, HRH1, HSH2D, ICOS, IFNB1, IGHM, IKZF1, IKZF3, IL10, IL12B, IL15RA, IL17A, IL17F, IL1R1, IL2,
IL20RB, IL21R, IL23A, IL27RA, IL2RB, IL2RG, IL31RA, IL4R, IL7R, IMPDH1, IRF1, IRF4, ITGAD, ITGAL, ITGAM, ITGAX, ITGB2, ITK, JAK3, JUND, KSR1, LAPTM5, LAT, LAT2, LBR,
LCK, LCP2, LEP, LEPR, LIF, LIG4, LRFN2, LY9, MALT1, MAP3K2, MAP3K8, MAP4K1, MAP4K3, MAPK14, MAPK3, MAPK8, MAPK9, MARCHF7, MBP, MMP19, MMP9, MOG, MTA2, MXI1, MYC,
NCKAP1L, NCOA3, NDFIP1, NEDD4, NFAT5, NFKB1, NFKB2, NFKBIA, NFKBID, NOS2, NUP98, PAWR, PDCD1LG2, PGAP3, PIK3CG, PIM2, PLAU, PPM1D, PPP3CA, PPP3CB, PRKCE, PRKCH, PRKCQ, PRKDC, PSMB10,
PSMB11, PTGER4, PTPN22, PTPN9, PTPRC, PTPRCAP, RAC2, RAG2, RAP1A, RASGRP1, RASSF5, RC3H1, RCAN1, REL, RELA, RELB, RGS2, RHOH, RIPK2, RNF128, SAC3D1, SAMSN1, SASH3, SATB1, SELENOK,
SELL, SH2D1A, SH2D2A, SIT1, SKAP1, SKIL, SMAD3, SOX13, SPN, SPTA1, ST8SIA1, STAT4, STAT5B, STAT6, STK17B, STK4, SUCNR1, TBC1D10C, TERC, TESPA1, THEMIS, TIGIT, TNFRSF13C, TNFRSF14, TNFRSF18,
TNFRSF1B, TNFRSF21, TNFRSF4, TNFRSF9, TNFSF13, TNFSF13B, TNFSF14, TNFSF4, TP53, TRAF1, TRAF5, TSPAN32, TXNIP, TYROBP, UBE2N, VAV1, WAS, WIPF1, ZAP70, ZBTB32, ZC3H12D

Gene set: abnormal t cell proliferation
anomaly in the ability of a naive T cell population to undergo rapid expansion by cell division in response to stimuli (Mammalian Phenotype Ontology, MP_0005094)
Link: http://www.informatics.jax.org/searches/Phat.cgi?id=MP:0005094
